HOXB8 (homeobox B8)
Homo sapiens, ChEA3 tissue library, retina

Content: genes co-expressed with the factor in samples of this tissue

Co-expressed genes (300):
HOXB9, HOXC4, PCDHB2, POU3F4, HOXB1, GPR50, OLIG3, CACNG6, AMBN, PHOX2A, TNXA, NIFKP8, OLIG1, NXPH4, NEUROD6, RP11-561C5.1, NPFFR2, CABP7, RP11-746M1.2, PCDHB16, RP11-88I21.1, RPL18P11, KRTAP4-1, AC090774.2, GLRA4,
HOXC5, GFY, EGR2, THRB, DBX1, GPC3, POM121L9P, RP11-350D17.3, DMRT3, SMN1, CHRNA5, TRPC5, NTS, SPAG1, SERPINI2, PCDHGB6, TMEM31, FOXA2, EIF2AK3, HOXA1, KLHL4, SUSD2, CBFB, IFT57, SPTSSA,
CH17-140K24.5, EPS8L3, GATA2, GNG8, IGFBPL1, RP4-595K12.2, LMAN1, SOX21, RAD23B, HMGN1P32, RP11-501C14.7, RP11-344E13.1, HOXB3, NTF3, RP11-290L1.6, RP11-834C11.12, STRAP, PCDHA6, SSX19P, DUSP5, VXN, PTGES3, AF196972.4, PRKCG, MICOS10-NBL1,
TAF13, GAR1, TXNP4, RP11-23J9.6, P2RX2, PPP1R17, NUDT15, SRF, FOXB1, RP11-156J23.1, PFKFB4, UBE2J1, CTD-2161E19.1, CH17-8C20.5, TBX10, RP11-83M16.4, PHLDA1, FGB, PIERCE2, TSPAN8, RP11-78F17.3, RAB26, AC254995.1, CH17-260O16.1, CCDC59,
RP11-640I15.2, HOXB5, HOXB6, ALX1, MCL1, ETFA, FTSJ1, HOXA5, HMGN1P13, CAMK1G, KRT10, SSTR2, RP1-188K17.2, GSX1, RP11-540B6.3, PIP5K1A, ELOCP20, KLF2P1, BPNT2, ACTRT2, AL109927.1, SULT1E1, FGG, HOXA4, EIF3IP1,
FOXA1, TPBG, BTG3, HOXC6, BRIX1, POP1, TWF1, AFP, NR2F1, HOXA3, RP1-73A14.2, CABLES1, SERAC1, MCRIP2P1, EEIG2, SNRPA1, CH17-38B12.4, CCDC183, PCGF6, ENPP7, EPHA7, MTMR6, NPS, OR4G3P, PDE1C,
ABC12-47964100C23.1, RNF186, DNAJC25, SHOX2, DLK1, FUBP3, CASP3, CCKBR, SIM1, YES1, EN2, RP1-138B7.6, GTF2A2, TM4SF5, MZT1, DUXAP11, TRMT6, STRADB, ISX, PCNP, IFNL2, SI, RPAP3, CTD-2005D20.1, DLL3,
MORF4L2, RAD1P2, RP11-573D15.1, TFRC, CDC42, MARK3, RP11-495P10.9, AP003385.2, POU3F3, CHKB-CPT1B, MYPN, PRKCI, COL4A6, YWHAZ, AC009336.19, SKA2, CASP6, RNASEH1P1, PGK1, TRIM62, GALP, RBBP7, NKX3-2, NEDD8-MDP1, CLDN6,
FOXG1, PRDM12, MRPL50P1, TMED10P2, TIMM29, RP11-380I10.2, UBA2, BZW1, RASSF1, SLCO6A1, METAP2, UGT2A3, HOXB7, HMGN1P33, APOA4, TRBV4-3, FTCD, RP11-73M18.2, RP11-114H23.3, SFXN1, OLFM4, AVPR2, GTF2H2B, KLF10, RP11-29H23.5,
EIF4A3, DUTP4, HOXA2, RP11-83M16.3, WEE1, CPT1B, FABP1, BRINP3, KCNH6, NOP58, RP11-135M8__A.1, RPL34P22, CBX8, RERG, UGT2B17, OR8G3, NONO, CLXN, RP11-540B6.2, TP53INP2, UBE2V2, RFX5, HES7, HSPE1-MOB4, DMBT1,
NDUFV2P1, ZXDB, CBX1, FZD10, RAP2C, CDKN2AIP, XRCC4, DPP3P2, FOXD2, SSB, ISOC1, AFAP1, TMSB4X, TCAF1, SLCO1B3, SMNDC1, PAGR1, PPP1R15B, PFDN2, BLOC1S2, MIS18A, CENPN, TMPOP2, BMS1P13, KCND1,
SPTY2D1, CLCA1, DYRK3, ABHD15, ATF1, PSMA4, MTMR2, RP11-160C18.2, SLCO1B7, LL22NC03-24A12.9, H2AZ1, HAUS1, CTD-2587H24.1, RGPD2, DONSON, CCDC6, CDK17, EIF3J, ABCB10, MARCHF5, BRMS1L, RPL21P3, HOXB2, CCNJL, STX2
